Disease: hyperekplexia 2
Species: Danio rerio
Database: Alliance of Genome Resources disease annotations
Description: A hyperekplexia that has material basis in compound heterozygous or homozygous mutation in the GLRB gene on chromosome 4q32.
Identifier: DOID:0060697
Synonyms: GLRB-RELATED CONDITION; HKPX2
Parent terms: is a autosomal recessive disease; is a hyperekplexia
Evidence codes: IEA electronic annotation

Associated genes (2):
- glrba (glycine receptor, beta a): implicated via orthology, IEA based on GLRB (Hsa), Glrb (Mmu)
- glrbb (glycine receptor, beta b): implicated via orthology, IEA based on GLRB (Hsa), Glrb (Mmu)
